Organism: Homo sapiens
Source: Rat Genome Database disease ontology annotations
Evidence codes: ISO sequence orthology

Genes annotated directly (2):
- IL6 (interleukin 6): ISO PMID:24790857
- IL6R (interleukin 6 receptor): treatment, ISO PMID:24790857

Disease: Subretinal Fibrosis
Fibrosis of the subretinal space resulting from hemorrhage of abnormal blood vessels, which are created by macular degeneration-associated choroidal neovascularization.
Identifier: DOID:9008523
Parent terms: is a Kuhnt-Junius degeneration; is a Fibrosis
